Organism: Xenopus laevis
Source: Alliance of Genome Resources disease annotations
Evidence codes: IEA electronic annotation

Associated genes (4):
- gnas.L (GNAS complex locus L homeolog): implicated via orthology, IEA based on GNAS (Hsa)
- gnas.S (GNAS complex locus S homeolog): implicated via orthology, IEA based on GNAS (Hsa)
- stx16.L (syntaxin 16 L homeolog): implicated via orthology, IEA based on STX16 (Hsa)
- stx16.S (syntaxin 16 S homeolog): implicated via orthology, IEA based on STX16 (Hsa)

Disease: pseudohypoparathyroidism type 1B
A pseudohypoparathyroidism characterized by isolated renal parathyroid hormone (PTH) resistance resulting in hypocalcemia, hyperphosphatemia and elevated PTH levels that has material basis in mutations that alter the methylation pattern of GNAS on 20q13.32. Mutations in GNAS, GNAS-AS1, and STX16 have been shown to alter the methylation pattern of GNAS.
Identifier: DOID:0080222
Synonyms: PHD1b; PHD Ib; PHP1B; PHP IB; pseudohypoparathyroidism type IB
Parent terms: is a pseudohypoparathyroidism
